GO term: phosphoethanolamine N-methyltransferase activity
Species: Xenopus tropicalis
Database: Gene Ontology annotations
Description: Catalysis of the reaction: S-adenosyl-L-methionine + ethanolamine phosphate = S-adenosyl-L-homocysteine + N-methylethanolamine phosphate.
Identifier: GO:0000234
Parent terms: is a N-methyltransferase activity; is a S-adenosylmethionine-dependent methyltransferase activity
Aspect: molecular function
Evidence codes: IEA electronic annotation

Genes annotated directly (1):
- pmt (phosphoethanolamine methyltransferase): enables, IEA
